Relations of Homo sapiens C8A in curated interaction databases, through Pathway Commons

C8A interacts with C5 (IntAct) [PMID 30552328]; C6 (IntAct) [PMID 30552328]; C7 (IntAct) [PMID 30552328]; C8B (IntAct/HPRD) [PMID 10387094, 21454577, 30552328]; C8G (IntAct/BioGRID/HPRD) [PMID 10387094, 11041874, 21454577, 30552328]; C9 (IntAct/DIP/HPRD) [PMID 3624872, 10346902, 30552328]; CCR1 (BioGRID) [PMID 33961781]; CD59 (BioGRID/HPRD) [PMID 7544344]; CMIP (BioGRID) [PMID 33961781]; EEF1A1 (BioGRID) [PMID 33961781]; FBXO2 (BioGRID) [PMID 33961781]; GOLT1A (IntAct/BioGRID) [PMID 32296183]; GPR152 (IntAct/BioGRID) [PMID 32296183]; HSPA5 (BioGRID) [PMID 33961781]; IDE (BioGRID) [PMID 33961781]; MESD (BioGRID) [PMID 33961781]; MMGT1 (IntAct/BioGRID) [PMID 32296183]; MMP14 (BioGRID) [PMID 33961781]; RSPH4A (BioGRID) [PMID 33961781]; SLC10A1 (IntAct/BioGRID) [PMID 32296183]; SLC7A1 (IntAct/BioGRID) [PMID 32296183]; TAF7 (BioGRID) [PMID 33961781]; ZMYM2 (BioGRID) [PMID 33961781].
C8A is in a complex with C6 (IntAct) [PMID 14681455, 26489954, 26841837, 30552328, 34667172]; C7 (IntAct) [PMID 14681455, 26489954, 26841837, 30552328, 34667172]; C8B (IntAct) [PMID 14681455, 26489954, 26841837, 30552328, 34667172]; C8G (IntAct) [PMID 14681455, 26489954, 26841837, 30552328, 34667172]; C9 (IntAct) [PMID 14681455, 26489954, 26841837, 30552328, 34667172].